Organism: Mus musculus
Source: CellMarker 2.0
Tissue: Undefined
Condition: normal

Marker genes (8):
- Batf (basic leucine zipper transcription factor, ATF-like): company (PMID )
- Bcl-6: company (PMID )
- CD185: company (PMID )
- CD278: company (PMID )
- CD279: company (PMID )
- Irf4 (interferon regulatory factor 4): company (PMID )
- Maf (MAF bZIP transcription factor): company (PMID )
- Stat3 (signal transducer and activator of transcription 3): company (PMID )

Cell type: Follicular helper (Tfh) T cell, Undefined
Cell Ontology: CL:0002038
